Female external genitalia in individual with 46,XY karyotype
Homo sapiens, DisGeNET, all sources

UMLS: C1848178
Class: Finding

Score 0.1 to 0.3 (17):
NR0B1 AR CYB5A CYP11A1 CYP17A1 NR5A1 GATA4 HSD3B2 MAP3K1 POR SOX9 SRY VAMP7 WT1 ZFPM2 WWOX DMRT3
